Organism: Xenopus laevis
Source: Alliance of Genome Resources disease annotations
Evidence codes: IEA electronic annotation

Associated genes (6):
- pax8.L (paired box 8 L homeolog): implicated via orthology, IEA based on PAX8 (Hsa)
- pax8.S (paired box 8 S homeolog): implicated via orthology, IEA based on PAX8 (Hsa)
- duox2.S (dual oxidase 2 S homeolog): implicated via orthology, IEA based on DUOX2 (Hsa)
- slc5a5.L (solute carrier family 5 member 5 L homeolog): implicated via orthology, IEA based on SLC5A5 (Hsa)
- duox2.L (dual oxidase 2 L homeolog): implicated via orthology, IEA based on DUOX2 (Hsa)
- tpo.S (thyroid peroxidase S homeolog): implicated via orthology, IEA based on TPO (Hsa)

Further genes annotated to more specific terms (26):
ezh2.L, ezh2.S, glis3.L, glis3.S, irs4.L, irs4.S, iyd.L, nkx2-5.L, nkx2-5.S, slc26a4.2.L, slc26a4.2.S, slc26a4.3.L, slc26a4.3.S, slc26a4.L, slc26a4.S, tbl1x.L, tbl1x.S, tg.L, thra.L, thra.S, trhr.L, trhr.S, tshb.L, tshb.S, tshr.L,
tshr.S

Disease: congenital hypothyroidism
A hypothyroidism that is present at birth.
Identifier: DOID:0050328
Synonyms: congenital myxedema; Cretinism; Endemic Cretinism; Fetal Iodine Deficiency Disorder
Parent terms: is a physical disorder; is a hypothyroidism; is a Dwarfism; is a Endocrine Bone Diseases
Child terms with annotated genes: neonatal diabetes mellitus with congenital hypothyroidism (2); familial thyroid dyshormonogenesis (12); Weaver syndrome (2); Congenital Nongoitrous Hypothyroidism (16)
